abnormal gonadotropin-releasing hormone neuron morphology
Mus musculus, Mouse Genome Informatics, Mammalian Phenotype annotations of single-gene genotypes

any structural anomaly of the neuroendocrine cell that secretes gonadotropin-releasing hormone (GnRH)

Identifier: MP:0014589
Synonyms: abnormal GnRH neuron morphology; abnormal GnRH-secreting neuron morphology
Parent terms: is a abnormal neuroendocrine cell morphology
Child terms with annotated genes: abnormal gonadotropin-releasing hormone neuron number (8)

Genes whose perturbation gives this phenotype (1):
- Six6 (sine oculis-related homeobox 6): Six6<tm1Rsd>/Six6<tm1Rsd> PMID:21228153

Further genes annotated to more specific terms (7):
- Alk (anaplastic lymphoma kinase)
- Chd7 (chromodomain helicase DNA binding protein 7)
- Olfm1 (olfactomedin 1)
- Sh2d3c (SH2 domain containing 3C)
- Trp73 (transformation related protein 73)
- Vegfa (vascular endothelial growth factor A)
- Wdr11 (WD repeat domain 11)
